Compound: UCN-01
Species: Homo sapiens
Database: Probes & Drugs

Targets (19):
- PRKACB (protein kinase cAMP-activated catalytic subunit beta): inhibitor; biochemical pActivity 6.0
- MAPK14 (mitogen-activated protein kinase 14): inhibitor; biochemical pActivity 7.02
- PRKCG (protein kinase C gamma): inhibitor; biochemical pActivity 7.52
- MARK1 (microtubule affinity regulating kinase 1): inhibitor; biochemical pActivity 7.57
- PRKACA (protein kinase cAMP-activated catalytic subunit alpha): inhibitor; biochemical pActivity 6.0
- PRKCA (protein kinase C alpha): inhibitor; biochemical pActivity 7.54
- PRKCB (protein kinase C beta): inhibitor; biochemical pActivity 7.54
- CDK1 (cyclin dependent kinase 1): inhibitor; biochemical pActivity 7.3
- PDPK1 (3-phosphoinositide dependent protein kinase 1): inhibitor; biochemical pActivity 7.48
- PRKAR1B (protein kinase cAMP-dependent type I regulatory subunit beta): inhibitor; biochemical pActivity 6.0
- CHEK2 (checkpoint kinase 2): inhibitor; biochemical pActivity 5.98
- PRKAR1A (protein kinase cAMP-dependent type I regulatory subunit alpha): inhibitor; biochemical pActivity 6.0
- LCK (LCK proto-oncogene, Src family tyrosine kinase): inhibitor; biochemical pActivity 7.3
- CHEK1 (checkpoint kinase 1): inhibitor; biochemical pActivity 7.8
- PRKCE (protein kinase C epsilon): inhibitor; biochemical pActivity 6.28
- PRKCD (protein kinase C delta): inhibitor; biochemical pActivity 6.23
- GSK3B (glycogen synthase kinase 3 beta): inhibitor; biochemical pActivity 6.3
- PRKAR2B (protein kinase cAMP-dependent type II regulatory subunit beta): inhibitor; biochemical pActivity 6.0
- PRKAR2A (protein kinase cAMP-dependent type II regulatory subunit alpha): inhibitor; biochemical pActivity 6.0
